microRNA: gga-miR-1781-3p
Species: Gallus gallus
Database: miRDB v6.0
Method: targets predicted by MirTarget, scored from 50 to 100; a score above 80 is most likely real

Predicted targets, score 80 to 90 (190):
ZEB1, ACSL3, PPP2R2A, DESI2, SUZ12, NDUFB9, PPAT, SLC36A4, CASKIN1, CD24, GPHN, CDK6, CSMD3, DCLK1, RBM27, ZC3H12B, RASGRF2, TMPO, CD36, CSNK1D, YAF2, STK17B, CSF2RA, STC1, TCAIM,
SH3PXD2A, KCNK9, BCAS3, MXRA5, RORA, AP1S2, GNAQ, CDR2, MSL2, UNC5D, CPEB4, SMARCA2, SUV39H2, BMT2, GLRB, DUSP27, RHOB, STKLD1, MCC, HACD1, PDLIM5, PREX1, UBL3, RAB33B, IMPAD1,
INPP4B, PPP1R15B, TRPM1, C1orf52, ARHGAP18, LOC101747500, WDR72, SLMAP, GNB4, IPO7, ARHGAP24, HBS1L, LEMD3, SORBS1, IQCB1, LARP4, CNST, OSBPL8, VSTM2A, SKI, IGF2BP3, MFAP3L, SMAD6, PGAP1, NFATC3,
DHFR, HTT, GAD2, GXYLT1, KMT2C, RIN2, ZFPM2, CYP2R1, SPPL2A, RASSF3, GPR12, PCNX4, RFX7, FGF7, PEX13, NR5A2, EAF1, COQ7, SLCO5A1, RSPH14, CDC7, PAIP2B, LARP1B, FAM60A, RIMS2,
CUX1, TGOLN2, INPP5K, STXBP5, ZFC3H1, AUH, FNDC3B, ELAVL1, THAP10, UBE2D2, NUFIP2, QSER1, NCAM2, CDC25A, MBNL3, ITPK1, C1GALT1, OSBPL6, PRC1, UGGT2, FHL1, MATN1, RASA2, HIKESHI, ZMYND11,
CEP128, PRKAA1, PIK3CG, NADK2, SFMBT1, CDC5L, VGLL3, FAM114A1, ZBTB43, SMAD9, ARK2N, TGFB2, ATP13A3, BECN1, CGGBP1, CEP135, OGN, SREK1, MMP13, FOXA1, GTF2A1, TMEM161B, VPS37A, METTL21EP, TTLL7,
FAM168B, NCOA3, PLOD2, PTDSS1, NOL4, GRPEL1, LETM1, IL17RD, DIP2A, NEUROD1, C6orf132, FBXO45, CAMK2G, PCSK1, SMS, XYLT1, PTPN3, WRB, MAML1, RC3H2, SEH1L, LRCH2, ZBTB18, LRRC49, KDM3A,
DIAPH3, NCOA1, DUSP14, HLF, CUL3, BNC1, TMEM154, FAT4, SLC41A2, KIF27, RGS7BP, RHOH, SEMA3A, TFDP2, SCYL2

Predicted targets, score 90 to 100 (114):
- TENM2 (teneurin transmembrane protein 2)
- C16orf52 (C16orf52 homolog)
- UGCG (UDP-glucose ceramide glucosyltransferase)
- CREBRF (CREB3 regulatory factor)
- TMED2 (transmembrane p24 trafficking protein 2)
- NPTN (neuroplastin)
- HTRA1 (HtrA serine peptidase 1)
- DGKE (diacylglycerol kinase epsilon)
- ADAMTSL3 (ADAMTS like 3)
- NPAS3 (neuronal PAS domain protein 3)
- PRKX (protein kinase cAMP-dependent catalytic subunit PRKX)
- PAPD5 (poly(A) RNA polymerase D5, non-canonical)
- PACSIN2 (protein kinase C and casein kinase substrate in neurons 2)
- DAAM1 (dishevelled associated activator of morphogenesis 1)
- FBXO30 (F-box protein 30)
- FUT9 (fucosyltransferase 9)
- HHIP (hedgehog interacting protein)
- PCSK5 (proprotein convertase subtilisin/kexin type 5)
- KCNB2 (potassium voltage-gated channel subfamily B member 2)
- RHOBTB3 (Rho related BTB domain containing 3)
- OSBPL3 (oxysterol binding protein like 3)
- PABPC1 (poly(A) binding protein cytoplasmic 1)
- TPGS2 (tubulin polyglutamylase complex subunit 2)
- KYNU (kynureninase)
- MAN2A1 (mannosidase alpha class 2A member 1)
- ZBTB20 (zinc finger and BTB domain containing 20)
- RWDD3 (RWD domain containing 3)
- TMEM254 (transmembrane protein 254)
- PFN2 (profilin 2)
- UBR2 (ubiquitin protein ligase E3 component n-recognin 2)
- USP9 (ubiquitin specific peptidase 9)
- FRMD3 (FERM domain containing 3)
- NETO2 (neuropilin and tolloid like 2)
- FBXW7 (F-box and WD repeat domain containing 7)
- KNDC1 (kinase non-catalytic C-lobe domain containing 1)
- SETD7 (SET domain containing lysine methyltransferase 7)
- CPSF6 (cleavage and polyadenylation specific factor 6)
- B3GALT2 (beta-1,3-galactosyltransferase 2)
- SLC30A10 (solute carrier family 30 member 10)
- ELL2 (elongation factor for RNA polymerase II 2)
- ATF7IP (activating transcription factor 7 interacting protein)
- QKI (QKI, KH domain containing RNA binding)
- RPRD1A (regulation of nuclear pre-mRNA domain containing 1A)
- CDH11 (cadherin 11)
- RICTOR (RPTOR independent companion of MTOR complex 2)
- FLRT2 (fibronectin leucine rich transmembrane protein 2)
- GRK5 (G protein-coupled receptor kinase 5)
- ROBO2 (roundabout guidance receptor 2)
- PTPN14 (protein tyrosine phosphatase non-receptor type 14)
- NOX4 (NADPH oxidase 4)
- RAB11A (RAB11A, member RAS oncogene family)
- INO80D (INO80 complex subunit D)
- CERT1 (ceramide transporter 1)
- SLC12A2 (solute carrier family 12 member 2)
- DLL1 (delta like canonical Notch ligand 1)
- TSLIG3B (tRNA splicing ligase complex subunit 3B)
- HIPK3 (homeodomain interacting protein kinase 3)
- ESM1 (endothelial cell specific molecule 1)
- FHL5 (four and a half LIM domains 5)
- BMP5 (bone morphogenetic protein 5)
- RALGPS2 (Ral GEF with PH domain and SH3 binding motif 2)
- ADGRL4 (adhesion G protein-coupled receptor L4)
- SSBP2 (single stranded DNA binding protein 2)
- CLCA1 (chloride channel accessory 1)
- NFIB (nuclear factor I B)
- TBL1XR1 (transducin beta like 1X receptor 1)
- ZFHX3 (zinc finger homeobox 3)
- NOTCH1 (notch 1)
- NPR3 (natriuretic peptide receptor 3)
- GABRA2 (gamma-aminobutyric acid type A receptor alpha2 subunit)
- ANKRD28 (ankyrin repeat domain 28)
- ZCCHC2 (zinc finger CCHC-type containing 2)
- MANEA (mannosidase endo-alpha)
- TMEM204 (transmembrane protein 204)
- SOX7 (SRY-box 7)
- RBFOX1 (RNA binding fox-1 homolog 1)
- PRKAR1A (protein kinase cAMP-dependent type I regulatory subunit alpha)
- USP8 (ubiquitin specific peptidase 8)
- PAWR (pro-apoptotic WT1 regulator)
- PTPN21 (protein tyrosine phosphatase non-receptor type 21)
- HOXD8 (homeobox D8)
- LRP5 (LDL receptor related protein 5)
- MIER3 (MIER family member 3)
- TLDC1 (TBC/LysM-associated domain containing 1)
- NBEAL1 (neurobeachin like 1)
- TPPP (tubulin polymerization promoting protein)
- SGMS2 (sphingomyelin synthase 2)
- PREX2 (phosphatidylinositol-3,4,5-trisphosphate dependent Rac exchange factor 2)
- ANAPC10 (anaphase promoting complex subunit 10)
- NAA25 (N(alpha)-acetyltransferase 25, NatB auxiliary subunit)
- FCHSD2 (FCH and double SH3 domains 2)
- CCSER1 (coiled-coil serine rich protein 1)
- TOP1 (DNA topoisomerase I)
- DPY19L3 (dpy-19 like 3 (C. elegans))
- KATNBL1 (katanin regulatory subunit B1 like 1)
- AFF4 (AF4/FMR2 family member 4)
- KLF7 (Kruppel like factor 7)
- TGFBRAP1 (transforming growth factor beta receptor associated protein 1)
- PDS5B (PDS5 cohesin associated factor B)
- CNOT4 (CCR4-NOT transcription complex subunit 4)
- IL1RAPL2 (interleukin 1 receptor accessory protein like 2)
- RAI14 (retinoic acid induced 14)
- UBASH3B (ubiquitin associated and SH3 domain containing B)
- KLF12 (Kruppel-like factor 12)
- ADAMTS19 (ADAM metallopeptidase with thrombospondin type 1 motif, 19)
- LGR4 (leucine rich repeat containing G protein-coupled receptor 4)
- PLS3 (plastin 3)
- PRKCZ (protein kinase C zeta)
- CSDE1 (cold shock domain containing E1)
- TMEM41B (transmembrane protein 41B)
- CAB39 (calcium binding protein 39)
- SNX32 (sorting nexin 32)
- TOX (thymocyte selection associated high mobility group box)
- ZNF148 (zinc finger protein 148)

Transcript models since retired from RefSeq, score 80 or more (253):
XM_003642990, XM_004935581, XM_004936202, XM_004936312, XM_004936666, XM_004937583, XM_004937722, XM_004937723, XM_004937725, XM_004937731, XM_004941395, XM_004942673, XM_004942813, XM_004943009, XM_004943012, XM_004943327, XM_004943828, XM_004945336, XM_004945338, XM_004945340, XM_004949035, XM_004949276, XM_004949695, XM_015274672, XM_015275131,
XM_015275777, XM_015276304, XM_015276310, XM_015277030, XM_015277066, XM_015277067, XM_015277237, XM_015277526, XM_015277581, XM_015277634, XM_015277635, XM_015277636, XM_015277735, XM_015278173, XM_015278174, XM_015278175, XM_015278176, XM_015278177, XM_015278178, XM_015278179, XM_015278182, XM_015278183, XM_015278214, XM_015278245, XM_015278246,
XM_015278247, XM_015278248, XM_015278249, XM_015278253, XM_015278254, XM_015278255, XM_015278277, XM_015278278, XM_015278475, XM_015278639, XM_015278750, XM_015278826, XM_015278887, XM_015278888, XM_015278889, XM_015278982, XM_015278983, XM_015278985, XM_015279324, XM_015279325, XM_015279832, XM_015280040, XM_015280077, XM_015280079, XM_015280081,
XM_015280082, XM_015281222, XM_015281223, XM_015281224, XM_015281226, XM_015281227, XM_015281228, XM_015281229, XM_015281230, XM_015281305, XM_015281320, XM_015281451, XM_015281452, XM_015281453, XM_015281494, XM_015281495, XM_015281496, XM_015281497, XM_015281831, XM_015281832, XM_015281833, XM_015281836, XM_015281838, XM_015282619, XM_015282980,
XM_015282981, XM_015282982, XM_015283108, XM_015283165, XM_015283399, XM_015284293, XM_015284294, XM_015284303, XM_015284672, XM_015284800, XM_015284948, XM_015284958, XM_015284968, XM_015285386, XM_015285483, XM_015286513, XM_015287339, XM_015287341, XM_015287541, XM_015287784, XM_015287785, XM_015287786, XM_015287787, XM_015287913, XM_015288304,
XM_015288305, XM_015288306, XM_015288307, XM_015288308, XM_015288309, XM_015288310, XM_015288311, XM_015288313, XM_015288316, XM_015288317, XM_015288323, XM_015288470, XM_015288471, XM_015288472, XM_015288473, XM_015288475, XM_015288476, XM_015288477, XM_015288478, XM_015288480, XM_015288481, XM_015288482, XM_015288484, XM_015288485, XM_015288486,
XM_015288487, XM_015288488, XM_015288489, XM_015288490, XM_015288491, XM_015288492, XM_015288493, XM_015288494, XM_015288495, XM_015288496, XM_015288497, XM_015288498, XM_015288499, XM_015288500, XM_015288504, XM_015288508, XM_015288509, XM_015288510, XM_015288511, XM_015288514, XM_015288515, XM_015288518, XM_015288520, XM_015288794, XM_015288799,
XM_015288805, XM_015288813, XM_015289227, XM_015289393, XM_015289474, XM_015289608, XM_015289726, XM_015289788, XM_015289967, XM_015290003, XM_015290091, XM_015290287, XM_015290743, XM_015291426, XM_015291427, XM_015291508, XM_015291594, XM_015291661, XM_015292018, XM_015292021, XM_015292547, XM_015292761, XM_015293018, XM_015293019, XM_015293020,
XM_015293022, XM_015293023, XM_015293025, XM_015293026, XM_015293027, XM_015293028, XM_015293030, XM_015293032, XM_015293033, XM_015293034, XM_015293035, XM_015293036, XM_015293037, XM_015293038, XM_015293039, XM_015294063, XM_015294455, XM_015294457, XM_015294589, XM_015294593, XM_015294594, XM_015294595, XM_015295632, XM_015295634, XM_015295638,
XM_015295639, XM_015297802, XM_015298528, XM_015298532, XM_015298535, XM_015298548, XM_015298556, XM_015298560, XM_015298564, XM_015298573, XM_015298594, XM_015298603, XM_015298609, XM_015298613, XM_015298618, XM_015298628, XM_015298933, XM_015299020, XM_015299021, XM_015299022, XM_015299023, XM_015299669, XM_015299670, XM_015300112, XM_015301090,
XM_015301418, XM_419826, XM_421964
